GO term: CTP biosynthetic process
Species: Schizosaccharomyces pombe
Database: Gene Ontology annotations
Description: The chemical reactions and pathways resulting in the formation of CTP, cytidine 5'-triphosphate.
Identifier: GO:0006241
Synonyms: CTP anabolism; CTP biosynthesis; CTP formation; CTP synthesis
Parent terms: is a nucleoside triphosphate biosynthetic process; is a pyrimidine ribonucleoside triphosphate biosynthetic process; is a pyrimidine ribonucleotide biosynthetic process; is a CTP metabolic process
Child terms with annotated genes: 'de novo' CTP biosynthetic process (1); CTP salvage (2)
Aspect: biological process
Evidence codes: IBA biological aspect of ancestor; IEA electronic annotation; IMP mutant phenotype

Genes annotated directly (2):
- cts1 (CTP synthase Cts1): involved in, IEA; IBA
- ndk1 (nucleoside diphosphate kinase Ndk1): involved in, IMP PMID:7499258; IEA

Further genes annotated to more specific terms (2):
urk1, yfh7
